# TG(16:0/18:3(6Z,9Z,12Z)/20:2n6)

Organism: Homo sapiens
Source: Harmonizome dataset HMDB Metabolites of Enzymes
Set type: metabolite
Association: protein-metabolite associations by manual literature curation
Measurement: association by literature curation

Genes (34):
MGLL, LIPA, LIPC, CPT1A, LIPG, APOB, MTTP, APOA4, LIPE, CETP, MOGAT2, CD36, MOGAT3, LIPF, APOE, APOA5, PNPLA3, CPT2, DGAT2, SLC27A1, PNLIPRP2, PLB1, PNPLA4, P4HB, LPL,
APOC3, CPT1B, CES1, DGAT1, CEL, PNLIP, APOA1, PNLIPRP1, MOGAT1

Link: http://www.hmdb.ca/metabolites/HMDB44292
